MYB88 (AT2G02820)
Arabidopsis thaliana, AGRIS AtRegNet

Confirmed direct targets, PMID 20675570 (11):
CDC6 AT1G07270 NAC6 LBD18 CYCD4;1 CDC2 CYCT1;1 AT1G69580 RLP38 SEX1 AT3G22870

Confirmed direct targets, repressed, PMID 20675570 (2):
- CDKB1;1 (cyclin-dependent kinase B1;1)
- GN (sec7 domain-containing protein)

Unconfirmed direct targets (2):
CalS7, LHCB2.2

Unconfirmed direct targets, PMID 20675570 (228):
CEG, AT2G45250, ASIL2, PAP85, AT5G18340, AT3G26590, AT3G29110, HAT14, AT1G43830, AT5G28730, AT1G34020, AT4G35150, AT5G21060, AT1G32820, AT3G56570, AT2G31140, AT4G01580, AT2G41390, AT1G44050, AT1G35220, AT5G27690, AT4G08360, AT5G24880, AT2G22720, AT5G10340,
TCP3, AT1G51990, AT2G17960, TAR1, AT2G05060, TUB2, AT1G30030, NRAMP3, AT3G56270, AT2G21130, AT1G18930, ARO4, AT5G29050, AT1G35060, AT5G25420, AT2G03430, AtPOT1a, AT1G60970, D-CDES, AT2G37050, AT1G20320, AT2G24750, RXF12, GATA4, AT2G03930,
UBP9, AT1G68500, RXW8, AtS40-3, AT1G27790, SWEET6, AT3G47260, AT4G03780, AT4G17000, AT1G32420, AT4G03650, AT5G37330, NRT2.3, GA20OX4, GATA17, AT5G58540, AT3G45920, AT2G04090, AT4G08340, RHF1A, AT4G11810, AT1G53870, AT5G27240, AT4G35510, AT4G31360,
AT4G04300, AT1G52010, AT1G67120, AT5G37140, NGA3, MYB112, AT4G02190, AT3G27210, AT1G44960, AHL18, PUB4, AT1G12340, AT1G58602, GH9B6, AT3G29210, AT5G27160, AT3G46910, NHO1, ULP1D, ATP5, GDU5, AT1G30760, AT4G09790, AT3G47210, PSAD-1,
AT1G68360, AT2G30650, AT1G34400, AT1G43730, AT1G21960, AT3G15680, AT1G64650, AT2G20620, FZL, AT3G28310, CLC-D, AT1G56090, AT5G38900, AT1G13970, IQD11, AT1G57600, AT2G15420, AT1G35490, TOPP4, AT4G05280, AT1G31530, AT1G60200, AT3G46960, AT1G35400, AT1G35200,
AT2G24915, AT1G17400, AR781, AT4G15390, AT1G47970, AGL36, AT4G11800, AT1G69080, PATL2, AT2G04140, AT4G11900, RFC3, EMB3147, AT2G02190, AT3G48140, AT1G30980, AT4G11910, AT3G45230, AT5G28590, AT3G44950, AT4G20530, DCL1, AT5G07030, AFH14, AT1G12100,
ABCF4, AT5G02330, AT2G30460, AT1G22930, DCI1, ARI10, FAB1C, ATPUP20, RLP2, BGLU40, SPL2, emb1220, AT5G26590, AT1G23300, AT1G16680, AT5G39240, AT1G19390, AT2G35070, AT1G22540, AT3G55700, AT2G02610, AT1G19480, AT3G06770, AIR3, AT5G24460,
TAF15, AT1G20920, NIMIN1, MCM2, AT1G50650, SSP, CSLA14, AT5G50565, CIPK23, Tudor2, AT1G55400, AT4G40050, AT3G59190, PHT1;3, AT1G43690, AT1G32460, GER2, RHS13, AT1G20360, AT2G03240, JKD, CYP79B2, AT2G15960, RBCS1B, LBD19,
AT1G60160, AT3G14430, AT3G54530, AT1G31780, ATCSLB05, AT4G00880, PAP7, AT1G53040, PUP1, AT1G07280, AT1G66780, AT1G62230, AT5G54710, AT2G04670, C/VIF1, OFP15, AT1G11360, IP5PI, AT2G32790, AT3G21990, AT4G24630, CYP83A1, AT2G44850, IDD5, AT5G35830,
DMC1, AT2G21850, AT1G52000
